Compound: PD232385
Species: Homo sapiens
Database: Probes & Drugs

Targets (4):
- RORC (RAR related orphan receptor C): biochemical pActivity 5.68
- KDM4E (lysine demethylase 4E): biochemical pActivity 5.15
- MAPT (microtubule associated protein tau): biochemical pActivity 5.3
- GLA (galactosidase alpha): biochemical pActivity 4.45
